# DNAJB1

Organism: Homo sapiens
Source: miEAA, miRTarBase mature

microRNAs (6):
hsa-miR-10a-5p, hsa-miR-1-3p, hsa-miR-155-5p, hsa-miR-30a-5p, hsa-miR-16-5p, hsa-miR-122-5p
